Organism: Escherichia coli K-12
Source: iModulonDB, PRECISE 278
Method: independent component analysis of RNA-seq profiles; genes with weights of opposite sign move in opposite directions

Genes (9):
- glpA (anaerobic glycerol-3-phosphate dehydrogenase subunit A): weight +0.376
- glpD (aerobic glycerol 3-phosphate dehydrogenase): weight +0.350
- glpB (anaerobic glycerol-3-phosphate dehydrogenase subunit B): weight +0.329
- glpC (anaerobic glycerol-3-phosphate dehydrogenase subunit C): weight +0.316
- glpF (glycerol facilitator): weight +0.312
- glpT (sn-glycerol 3-phosphate:phosphate antiporter): weight +0.306
- glpK (glycerol kinase): weight +0.290
- glpQ (glycerophosphoryl diester phosphodiesterase GlpQ): weight +0.211
- glpX (fructose-1,6-bisphosphatase 2): weight +0.084

iModulon: GlpR
Regulator: GlpR
Function: Glycerol catabolism
Category: Carbon Source Utilization
